Organism: Homo sapiens
Source: Alliance of Genome Resources disease annotations
Evidence codes: IAGP association of genotype and phenotype

Associated genes (1):
- NSDHL (NAD(P) dependent 3-beta-hydroxysteroid dehydrogenase NSDHL): implicated, IAGP

Disease: CK syndrome
A lipid metabolism disorder characterized by increased methylsterol levels in cells and cerebrospinal fluid, mild to severe cognitive impairment, seizures, microcephaly, cerebral cortical malformations, dysmorphic facial features, and thin body habitus that has material basis in hemizygous mutation in the NSDHL gene on chromosome Xq28.
Identifier: DOID:0111898
Synonyms: X-linked intellectual disability-microcephaly-cortical malformation-thin habitus syndrome; X-linked mental retardation with thin body habitus and cortical malformation
Parent terms: is a X-linked recessive disease; is a complex cortical dysplasia with other brain malformations; is a microcephaly; is a syndrome; is a lipid metabolism disorder; is a Thinness; is a X-Linked Intellectual Developmental Disorders
